Organism: Caenorhabditis elegans
Source: Alliance of Genome Resources disease annotations
Evidence codes: IEA electronic annotation

Associated genes (4):
- act-5 (Actin): implicated via orthology, IEA based on ACT1 (Sce)
- act-2 (Actin-2): implicated via orthology, IEA based on ACT1 (Sce), ACTB (Hsa)
- act-1 (Actin-1): implicated via orthology, IEA based on ACT1 (Sce), ACTB (Hsa)
- act-4 (Actin;Actin-4): implicated via orthology, IEA based on ACT1 (Sce), ACTB (Hsa)

Disease: Baraitser-Winter syndrome 1
A Baraitser-Winter syndrome that has material basis in heterozygous mutation in the ACTB gene on chromosome 7p22. A subset of patients have a larger deletion of chromosome 7p22 including the ACTB gene and additional variable genes, consistent with a contiguous gene deletion syndrome.
Identifier: DOID:0081112
Synonyms: BRWS1; iris coloboma with ptosis, hypertelorism, and mental retardation
Parent terms: is a autosomal dominant disease; is a Baraitser-Winter syndrome
